Pathway: Synthesis of bile acids and bile salts
Species: Rattus norvegicus
Database: Reactome, Enrichment Map gene sets
Identifier: 10184917
Note: members projected from human orthologs

Genes (31):
- Abcb11 (ATP binding cassette subfamily B member 11)
- Acot8 (acyl-CoA thioesterase 8)
- Acox2 (acyl-CoA oxidase 2)
- Akr1c1 (aldo-keto reductase family 1, member C1)
- Akr1c2 (aldo-keto reductase family 1, member C2)
- Akr1d1 (aldo-keto reductase family 1, member D1)
- Amacr (alpha-methylacyl-CoA racemase)
- Baat (bile acid CoA:amino acid N-acyltransferase)
- Ch25h (cholesterol 25-hydroxylase)
- Cyp27a1 (cytochrome P450, family 27, subfamily a, polypeptide 1)
- Cyp39a1 (cytochrome P450, family 39, subfamily a, polypeptide 1)
- Cyp46a1 (cytochrome P450, family 46, subfamily a, polypeptide 1)
- Cyp7a1 (cytochrome P450 family 7 subfamily A member 1)
- Cyp7b1 (cytochrome P450 family 7 subfamily B member 1)
- Cyp8b1 (cytochrome P450 family 8 subfamily B member 1)
- Hsd17b4 (hydroxysteroid (17-beta) dehydrogenase 4)
- Hsd3b7 (hydroxy-delta-5-steroid dehydrogenase, 3 beta- and steroid delta-isomerase 7)
- Ncoa1 (nuclear receptor coactivator 1)
- Ncoa2 (nuclear receptor coactivator 2)
- Nr1h4 (nuclear receptor subfamily 1, group H, member 4)
- Osbp (oxysterol binding protein)
- Osbpl1a (oxysterol binding protein-like 1A)
- Osbpl2 (oxysterol binding protein-like 2)
- Osbpl3 (oxysterol binding protein-like 3)
- Osbpl6 (oxysterol binding protein-like 6)
- Osbpl7 (oxysterol binding protein-like 7)
- Osbpl9 (oxysterol binding protein-like 9)
- Rxra (retinoid X receptor alpha)
- Scp2 (sterol carrier protein 2)
- Slc27a2 (solute carrier family 27 member 2)
- Slc27a5 (solute carrier family 27 member 5)
